GO Molecular Function Annotations 2015
Organism: Homo sapiens
Source: Harmonizome

cholinesterase activity: ACHE, BCHE, CHKA
  Catalysis of the reaction: an acylcholine + H2O = choline + a carboxylic acid anion. (Gene Ontology, GO_0004104)
choloyl-coa hydrolase activity: ACOT8
  Catalysis of the reaction: choloyl-CoA + H2O = cholate + CoA. (Gene Ontology, GO_0033882)
cysteine dioxygenase activity: CDO1
  Catalysis of the reaction: L-cysteine + O(2) = 3-sulfino-L-alanine + H(+). (Gene Ontology, GO_0017172)
glyoxylate oxidase activity: HAO1
  Catalysis of the reaction: glyoxylate + H(2)O + O(2) = H(2)O(2) + H(+) + oxalate. (Gene Ontology, GO_0047969)
lanosterol synthase activity: LSS
  Catalysis of the reaction: (S)-2,3-epoxysqualene = lanosterol. This is a cyclization reaction that forms the sterol nucleus. (Gene Ontology, GO_0000250)
phosphoenolpyruvate carboxykinase activity: PCK1, PCK2
  Catalysis of the reaction: source of phosphate + oxaloacetate = phosphoenolpyruvate + CO2 + other reaction products. (Gene Ontology, GO_0004611)
structural constituent of cell wall: JUP
  The action of a molecule that contributes to the structural integrity of a cell wall. (Gene Ontology, GO_0005199)
isoleucine-trna ligase activity: IARS1, IARS2, YARS1
  Catalysis of the reaction: L-isoleucine + ATP + tRNA(Ile) = L-isoleucyl-tRNA(Ile) + AMP + diphosphate + 2 H(+). (Gene Ontology, GO_0004822)
glutamine-trna ligase activity: QARS
  Catalysis of the reaction: ATP + L-glutamine + tRNA(Gln) = AMP + diphosphate + L-glutaminyl-tRNA(Gln). (Gene Ontology, GO_0004819)
sulfonylurea receptor activity: ABCC8, ABCC9
  Combining with sulfonylurea, and transmitting the signal from one side of the membrane to the other to initiate a change in cell activity. (Gene Ontology, GO_0008281)
bisphosphoglycerate mutase activity: BPGM, PGAM1, PGAM2, PGAM4
  Catalysis of the reaction: 3-phospho-D-glyceroyl phosphate = 2,3-bisphospho-D-glycerate. (Gene Ontology, GO_0004082)
dutp diphosphatase activity: DUT
  Catalysis of the reaction: dUTP + H2O = dUMP + diphosphate. (Gene Ontology, GO_0004170)
triphosphatase activity: RNGTT
  Catalysis of the reaction: H(2)O + triphosphate = diphosphate + phosphate. (Gene Ontology, GO_0050355)
n-acetyllactosaminide beta-1,3-n-acetylglucosaminyltransferase activity: B3GNT1, B3GNT2, B3GNT3, B3GNT4
  Catalysis of the reaction: UDP-N-acetyl-D-glucosamine + beta-D-galactosyl-1,4-N-acetyl-D-glucosaminyl-R = UDP + N-acetyl-beta-D-glucosaminyl-1,3-beta-D-galactosyl-1,4-N-acetyl-D-glucosaminyl-R. (Gene Ontology, GO_0008532)
9-cis retinoic acid receptor activity: RXRA, RXRB, RXRG
  Combining with 9-cis retinoic acid and transmitting the signal to the transcriptional machinery by interacting selectively and non-covalently with a specific DNA sequence in order to modulate transcription by RNA polymerase II. (Gene Ontology, GO_0004886)
aspartic endopeptidase activity, intramembrane cleaving: HM13, SPPL2B, SPPL3
  Catalysis of the hydrolysis of nonterminal peptide bonds in a polypeptide chain, occurring within a membrane. (Gene Ontology, GO_0042500)
alpha-n-acetylglucosaminidase activity: NAGLU
  Catalysis of the hydrolysis of terminal non-reducing N-acetyl-D-glucosamine residues in N-acetyl-alpha-D-glucosaminides. (Gene Ontology, GO_0004561)
linoleic acid epoxygenase activity: CYP2J2
  Catalysis of an NADPH- and oxygen-dependent reaction that converts linoleic acid to a cis-epoxyoctadecenoic acid. (Gene Ontology, GO_0071614)
arginase activity: ARG1, ARG2
  Catalysis of the reaction: L-arginine + H2O = L-ornithine + urea. (Gene Ontology, GO_0004053)
fucose binding: ACR, CLEC17A, FUCA1, FUCA2, FUOM, SELP
  Interacting selectively and non-covalently with fucose, the pentose 6-deoxygalactose. (Gene Ontology, GO_0042806)
protoheme ix farnesyltransferase activity: COX10
  Catalysis of the reaction: protoheme IX + (2E,6E)-farnesyl diphosphate + H2O = heme o + diphosphate. (Gene Ontology, GO_0008495)
estrogen receptor activity: ESR1, ESR2, GPER1, LEF1, NKX3-1
  Combining with estrogen and transmitting the signal within the cell to trigger a change in cell activity or function. (Gene Ontology, GO_0030284)
l-cysteine desulfhydrase activity: CTH
  Catalysis of the reaction: L-cysteine + H2O = ammonia + pyruvate + hydrogen sulfide + H+. (Gene Ontology, GO_0080146)
glycine n-acyltransferase activity: GLYAT, GLYATL1, GLYATL2, GLYATL3
  Catalysis of the reaction: acyl-CoA + glycine = CoA + N-acylglycine. (Gene Ontology, GO_0047961)
diamine n-acetyltransferase activity: SAT1, SAT2
  Catalysis of the reaction: acetyl-CoA + an alkane-alpha,omega-diamine = CoA + an N-acetyldiamine. (Gene Ontology, GO_0004145)
tryptamine:oxygen oxidoreductase (deaminating) activity: AOC2, AOC3
  Catalysis of the reaction: tryptamine + H2O + O2 = NH3 + indole acetaldehyde + hydrogen peroxide + H+. (Gene Ontology, GO_0052593)
coa carboxylase activity: ACACA, ACACB, MCCC1, MCCC2, PCCA, PCCB
  Catalysis of the joining of a carboxyl group to a molecule that is attached to CoA, with the concomitant hydrolysis of the diphosphate bond in ATP or a similar triphosphate. (Gene Ontology, GO_0016421)
latrotoxin receptor activity: ADGRL1, ADGRL2
  Combining with alpha-latrotoxin, a potent presynaptic neurotoxin, and transmitting the signal from one side of the membrane to the other to initiate a change in cell activity. (Gene Ontology, GO_0016524)
acyl-coa ligase activity: ACSM1
  Catalysis of the reaction: ATP + a long-chain carboxylic acid + CoA = AMP + diphosphate + an acyl-CoA; long-chain fatty acids have chain lengths of C13 to C22. (Gene Ontology, GO_0003996)
nedd8 activating enzyme activity: NAE1, UBA3
  Catalysis of the initiation of the NEDD8 (RUB1) conjugation cascade. (Gene Ontology, GO_0019781)
